GO term: phosphatidylinositol 3-kinase complex, class III, type II
Species: Dictyostelium discoideum
Database: Gene Ontology annotations
Description: A class III phosphatidylinositol 3-kinase complex that is involved in vacuolar protein sorting (VPS) via endosomes. In budding yeast, this complex consists of Vps30p, Vps34p, Vps38 and Vps15p.
Identifier: GO:0034272
Parent terms: is a phosphatidylinositol 3-kinase complex, class III
Aspect: cellular component
Evidence codes: IBA biological aspect of ancestor

Genes annotated directly: part of, IBA (7):
- DDB_G0288175 (hypothetical protein)
- atg6A (autophagy protein 6)
- atg6B (autophagy protein Apg6 family protein)
- DDB_G0283825 (hypothetical protein)
- vps15 (VPS15 family protein kinase)
- pikE (phosphatidylinositol 3-kinase)
- DDB_G0280813 (FYVE-type zinc finger-containing protein)
